Organism: Homo sapiens
Source: miEAA, miRWalk GO mature

microRNAs (17):
- hsa-miR-101-3p
- hsa-miR-103a-3p
- hsa-miR-107
- hsa-miR-122-5p
- hsa-miR-124-3p
- hsa-miR-128-3p
- hsa-miR-145-5p
- hsa-miR-152-3p
- hsa-miR-16-5p
- hsa-miR-197-3p
- hsa-miR-223-3p
- hsa-miR-25-3p
- hsa-miR-26b-5p
- hsa-miR-27a-3p
- hsa-miR-335-5p
- hsa-miR-590-3p
- hsa-miR-92a-3p

microRNA set: GO0045741 positive regulation of epidermal growth factor activated receptor activity
